mesenchymal stem cell maintenance involved in metanephric nephron morphogenesis
Rattus norvegicus, Gene Ontology annotations

The process in which an organism retains a population of mesenchymal stem cells that contributes to the shaping of a nephron in the metanephros. A mesenchymal stem cell is a cell that retains the ability to divide and proliferate throughout life to provide progenitor cells that can differentiate into specialized mesenchymal cells.

Identifier: GO:0072309
Parent terms: is a mesenchymal stem cell maintenance involved in nephron morphogenesis; part of metanephric nephron morphogenesis
Aspect: biological process
Evidence codes: ISO sequence orthology

Genes annotated directly (1):
- Sall1 (spalt-like transcription factor 1): acts upstream of or within, ISO
